BRIX1 (Homo sapiens): relations recorded in curated interaction databases

BRIX1 interacts with AATF (BioGRID) [PMID 26344197]; ABT1 (BioGRID) [PMID 33961781]; ADARB1 (BioGRID) [PMID 24778252, 33961781]; ANLN (BioGRID) [PMID 31586073]; APOBEC3C (BioGRID) [PMID 33961781]; ARHGAP24 (BioGRID) [PMID 32203420]; ARHGEF10L (BioGRID) [PMID 32203420]; ARHGEF5 (BioGRID) [PMID 32203420]; ARIH2 (BioGRID) [PMID 31253590]; ATP1A1 (BioGRID) [PMID 35681168]; AURKA (BioGRID) [PMID 32989298]; AURKB (BioGRID) [PMID 31586073]; BIRC3 (BioGRID) [PMID 30948266]; BRD4 (BioGRID) [PMID 30554943, 31239290]; CAND1 (IntAct/BioGRID) [PMID 21145461]; CBX1 (IntAct/BioGRID) [PMID 26496610]; CBX6 (BioGRID) [PMID 33961781]; CCDC137 (BioGRID) [PMID 33961781]; CCDC140 (BioGRID) [PMID 33961781]; CD48 (BioGRID/HPRD) [PMID 16169070]; CDC42BPB (IntAct/BioGRID) [PMID 17353931]; CFTR (IntAct) [PMID 36012204]; CHCHD1 (BioGRID) [PMID 32877691]; CHD3 (BioGRID) [PMID 28977666]; CHD4 (BioGRID) [PMID 28977666].
BRIX1 interacts with CHMP4B (BioGRID) [PMID 31586073]; CHMP4C (BioGRID) [PMID 31586073]; CIRBP (IntAct/BioGRID) [PMID 30021884]; CIT (BioGRID) [PMID 31586073]; CNBP (IntAct/BioGRID) [PMID 17353931, 28514442, 33961781]; COIL (BioGRID) [PMID 34079125]; CTBP1 (IntAct) [PMID 31041561]; CTNNB1 (IntAct) [PMID 20195357]; CUL1 (IntAct/BioGRID) [PMID 21145461]; CUL3 (IntAct/BioGRID) [PMID 21145461, 35563538]; CUL7 (BioGRID) [PMID 24711643]; DCPS (BioGRID) [PMID 29478914]; DDRGK1 (BioGRID) [PMID 32160526, 32807901]; DDX18 (BioGRID) [PMID 26344197]; DDX21 (BioGRID) [PMID 33961781]; DDX23 (BioGRID) [PMID 34079125]; DDX24 (BioGRID) [PMID 26344197]; DDX56 (BioGRID) [PMID 26344197]; DGCR8 (IntAct/BioGRID) [PMID 28514442, 33961781]; DNAJC9 (BioGRID) [PMID 33957083]; DPF2 (BioGRID) [PMID 28533407]; DRG1 (BioGRID) [PMID 35271311]; DYNC1I2 (BioGRID) [PMID 34079125]; EBNA1BP2 (IntAct/BioGRID) [PMID 22939629, 26186194, 26344197, 28514442, 32296183, 33961781 and 1 more]; ECT2 (BioGRID) [PMID 31586073].
BRIX1 interacts with EED (BioGRID) [PMID 24457600]; EFTUD2 (BioGRID) [PMID 28515276]; EIF3E (IntAct/BioGRID) [PMID 26496610]; EIF6 (BioGRID) [PMID 34079125]; EPHA1 (IntAct/BioGRID) [PMID 35384245]; FANCD2 (BioGRID) [PMID 31180492]; FBL (BioGRID) [PMID 26344197]; FBXO32 (BioGRID) [PMID 33462405]; FGF8 (IntAct/BioGRID) [PMID 28514442, 33961781]; FGFBP1 (BioGRID) [PMID 33961781]; FLT3 (IntAct/BioGRID) [PMID 35384245]; FTSJ3 (BioGRID) [PMID 26344197]; GABARAP (IntAct) [PMID 20562859]; GABARAPL1 (IntAct) [PMID 20562859]; GLE1 (BioGRID) [PMID 32460013]; GLI4 (BioGRID) [PMID 33961781]; GPATCH4 (IntAct/BioGRID) [PMID 28514442, 33961781]; GRB7 (IntAct/BioGRID) [PMID 31980649]; GRSF1 (BioGRID) [PMID 29395067, 32877691]; GSK3B (IntAct/BioGRID) [PMID 21900206]; GTPBP4 (BioGRID) [PMID 26344197]; H1-1 (BioGRID) [PMID 33961781]; H1-2 (BioGRID) [PMID 33961781]; H1-4 (IntAct/BioGRID) [PMID 28514442, 33961781]; H1-6 (IntAct/BioGRID) [PMID 28514442, 33961781].
BRIX1 interacts with H1-7 (BioGRID) [PMID 33961781]; H1-8 (BioGRID) [PMID 33961781]; H2AB2 (BioGRID) [PMID 33961781]; H2AB3 (BioGRID) [PMID 33961781]; H2AC4 (BioGRID) [PMID 27248496]; H2AC8 (BioGRID) [PMID 27248496]; H2BC21 (IntAct/BioGRID) [PMID 30021884]; H3C1 (IntAct/BioGRID) [PMID 29568061]; H3C10 (IntAct/BioGRID) [PMID 29568061]; H3C11 (IntAct/BioGRID) [PMID 29568061]; H3C12 (IntAct/BioGRID) [PMID 29568061]; H3C2 (IntAct/BioGRID) [PMID 29568061]; H3C3 (IntAct/BioGRID) [PMID 29568061]; H3C4 (IntAct/BioGRID) [PMID 29568061]; H3C6 (IntAct/BioGRID) [PMID 29568061]; H3C7 (IntAct/BioGRID) [PMID 29568061]; H3C8 (IntAct/BioGRID) [PMID 29568061]; H4C1 (BioGRID) [PMID 30804502]; H4C11 (BioGRID) [PMID 30804502]; H4C12 (BioGRID) [PMID 30804502]; H4C13 (BioGRID) [PMID 30804502]; H4C14 (BioGRID) [PMID 30804502]; H4C15 (BioGRID) [PMID 30804502]; H4C16 (BioGRID) [PMID 30804502]; H4C2 (BioGRID) [PMID 30804502].
BRIX1 interacts with H4C3 (BioGRID) [PMID 30804502]; H4C4 (BioGRID) [PMID 30804502]; H4C5 (BioGRID) [PMID 30804502]; H4C6 (BioGRID) [PMID 30804502]; H4C8 (BioGRID) [PMID 30804502]; H4C9 (BioGRID) [PMID 30804502]; HBP1 (BioGRID) [PMID 29911972]; HDAC6 (BioGRID) [PMID 35676659]; HDGF (IntAct/BioGRID) [PMID 21907836]; HNF4A (BIND) [PMID 14988562]; HNRNPU (IntAct/BioGRID) [PMID 26496610, 30021884]; IFI16 (IntAct/BioGRID) [PMID 25665578, 25693804, 31665637]; ILF2 (IntAct/BioGRID) [PMID 26186194, 28514442, 33961781]; ILF3 (BioGRID) [PMID 33961781, 35271311]; ISG15 (BioGRID) [PMID 33024031]; ITFG1 (BioGRID) [PMID 25437307]; JUN (IntAct) [PMID 25609649]; KIF14 (BioGRID) [PMID 31586073]; KIF20A (BioGRID) [PMID 31586073]; KIF23 (BioGRID) [PMID 31586073]; KLF16 (IntAct/BioGRID) [PMID 35140242]; KRAS (BioGRID) [PMID 34079125]; KRR1 (BioGRID) [PMID 33961781]; LAMTOR1 (BioGRID) [PMID 34079125]; LARP7 (BioGRID) [PMID 26725010].
BRIX1 interacts with LGALS9 (BioGRID) [PMID 31995728]; LIN28A (IntAct/BioGRID) [PMID 24778252, 33961781, 34816099]; LIN28B (BioGRID) [PMID 33961781]; LLPH (BioGRID) [PMID 33961781]; LRRK2 (IntAct) [PMID 31046837]; LYAR (IntAct/BioGRID) [PMID 17353931, 33961781]; MACROH2A2 (IntAct/BioGRID) [PMID 28514442, 33961781]; MAFB (BioGRID) [PMID 31822558]; MAGEB10 (IntAct/BioGRID) [PMID 28514442, 33961781]; MAGEB2 (BioGRID) [PMID 33961781]; MAGEB4 (BioGRID) [PMID 26186194]; MAK16 (IntAct/BioGRID) [PMID 26344197, 28514442, 33961781]; MAP4K2 (BioGRID) [PMID 32640226]; MAP4K4 (BioGRID) [PMID 32640226]; MAPK1 (IntAct/BioGRID) [PMID 31980649]; MDN1 (BioGRID) [PMID 26344197]; MECP2 (IntAct/BioGRID) [PMID 28514442, 33961781]; MED4 (IntAct/BioGRID) [PMID 25281560]; METTL14 (IntAct/BioGRID) [PMID 29507755]; MINK1 (BioGRID) [PMID 32640226]; MKI67 (IntAct/BioGRID) [PMID 26949251]; MKRN1 (BioGRID) [PMID 32460013]; MKRN2 (BioGRID) [PMID 32460013]; MNDA (IntAct/BioGRID) [PMID 25665578]; MRRF (BioGRID) [PMID 32877691].
BRIX1 interacts with MRTO4 (BioGRID) [PMID 26344197]; MST1R (IntAct/BioGRID) [PMID 35384245]; MTDH (IntAct/BioGRID) [PMID 34591612]; MYBBP1A (BioGRID) [PMID 33961781]; MYC (BioGRID) [PMID 35013218, 36424410]; MYCN (BioGRID) [PMID 35013218]; MYLK2 (IntAct/BioGRID) [PMID 31980649]; NCL (BioGRID) [PMID 27049334]; NEIL1 (BioGRID) [PMID 33961781]; NIFK (IntAct/BioGRID) [PMID 26186194, 26344197, 28514442]; NLE1 (BioGRID) [PMID 37689310]; NOC3L (BioGRID) [PMID 26344197]; NOL12 (BioGRID) [PMID 26186194]; NOLC1 (BioGRID) [PMID 26344197]; NOP2 (BioGRID) [PMID 26344197, 33961781]; NOP53 (IntAct/BioGRID) [PMID 28514442, 33961781]; NOP56 (IntAct/BioGRID) [PMID 12777385, 26344197, 26496610]; NPM1 (IntAct/BioGRID) [PMID 26186194, 28514442, 33961781, 35271311]; NPM3 (IntAct/BioGRID) [PMID 24981860, 33961781]; NR2C2 (BioGRID) [PMID 30463901]; NSA2 (BioGRID) [PMID 26344197]; NTRK1 (BioGRID) [PMID 25921289]; NUP155 (BioGRID) [PMID 34079125]; NUPR1 (BioGRID) [PMID 32780723]; OASL (BioGRID) [PMID 33961781].
BRIX1 interacts with OBSL1 (BioGRID) [PMID 24711643]; OPTN (BioGRID) [PMID 33545068]; PABPC1 (BioGRID) [PMID 26344197]; PABPC3 (BioGRID) [PMID 26344197]; PABPC4 (BioGRID) [PMID 26344197]; PAN2 (BioGRID) [PMID 23398456]; PARP1 (BioGRID) [PMID 34079125]; PDCD11 (BioGRID) [PMID 33961781]; PDGFB (IntAct/BioGRID) [PMID 28514442, 33961781]; PES1 (BioGRID) [PMID 25825154, 26344197]; PHB1 (BioGRID) [PMID 27025967]; PLEKHA4 (BioGRID) [PMID 31091453]; PNMA8A (BioGRID) [PMID 33961781]; POLR1G (BioGRID) [PMID 34079125]; PPAN (IntAct/BioGRID) [PMID 28514442]; PPP1CC (BioGRID) [PMID 30344098]; PRC1 (BioGRID) [PMID 31586073]; PRDM5 (IntAct/BioGRID) [PMID 28514442, 33961781]; PRKCI (IntAct/BioGRID) [PMID 31980649]; PRKN (BioGRID) [PMID 35256949, 35509820]; PRKRA (BioGRID) [PMID 33961781]; PRPF8 (BioGRID) [PMID 28515276]; PRR11 (IntAct/BioGRID) [PMID 26186194, 28514442, 33961781]; PSPC1 (BioGRID) [PMID 35271311]; PTPN2 (BioGRID) [PMID 27432908].
BRIX1 interacts with PTPN6 (BioGRID) [PMID 27432908]; PTPRB (BioGRID) [PMID 33961781]; PUM3 (IntAct/BioGRID) [PMID 26344197, 28514442, 33961781]; PURG (BioGRID) [PMID 33961781]; PYHIN1 (BioGRID) [PMID 28077445]; RACK1 (BioGRID) [PMID 35271311]; RAD18 (BioGRID) [PMID 31076518]; RAF1 (BioGRID) [PMID 36244648]; RANBP9 (BioGRID) [PMID 35833506]; RARA (BioGRID) [PMID 26186194, 28514442, 33961781, 35271311]; RBBP8 (BioGRID) [PMID 26387952]; RBM34 (IntAct/BioGRID) [PMID 28514442]; RBM39 (BioGRID) [PMID 28302793]; RBM4 (IntAct/BioGRID) [PMID 28514442]; RBM42 (BioGRID) [PMID 35271311]; RBM4B (BioGRID) [PMID 26186194, 33961781]; RBM8A (BioGRID) [PMID 35271311]; RC3H1 (BioGRID) [PMID 30209976]; RC3H2 (BioGRID) [PMID 30209976]; RCHY1 (BioGRID) [PMID 34091597]; RECQL4 (BioGRID) [PMID 29229926]; RHOA (BioGRID) [PMID 31871319]; RHOBTB2 (BioGRID) [PMID 31871319]; RHOC (BioGRID) [PMID 31871319]; RIOK1 (BioGRID) [PMID 21081503].
BRIX1 interacts with RND2 (BioGRID) [PMID 31871319]; RNF113A (BioGRID) [PMID 35819319]; RNF151 (BioGRID) [PMID 33961781]; RNGTT (BioGRID) [PMID 27432908]; RPL10 (IntAct/BioGRID) [PMID 26496610]; RPL10A (BioGRID) [PMID 26344197]; RPL11 (BioGRID) [PMID 26344197, 33961781, 35271311]; RPL13 (IntAct/BioGRID) [PMID 30021884, 33961781]; RPL13A (BioGRID) [PMID 33961781]; RPL14 (BioGRID) [PMID 26186194, 33961781]; RPL15 (BioGRID) [PMID 33961781]; RPL17 (BioGRID) [PMID 33961781]; RPL18 (IntAct/BioGRID) [PMID 28514442, 33961781]; RPL18A (IntAct/BioGRID) [PMID 26344197, 28514442, 33961781]; RPL22 (BioGRID) [PMID 33961781]; RPL23 (BioGRID) [PMID 26344197]; RPL23A (BioGRID) [PMID 33961781]; RPL23AP32 (BioGRID) [PMID 33961781]; RPL26 (BioGRID) [PMID 26344197]; RPL27 (BioGRID) [PMID 26344197]; RPL28 (IntAct/BioGRID) [PMID 28514442, 33961781]; RPL3 (BioGRID) [PMID 33961781]; RPL30 (IntAct/BioGRID) [PMID 28514442, 33961781]; RPL31 (BioGRID) [PMID 33961781, 34079125]; RPL36 (BioGRID) [PMID 33961781].
BRIX1 interacts with RPL37A (IntAct/BioGRID) [PMID 28514442, 33961781]; RPL4 (BioGRID) [PMID 26344197, 33961781]; RPL5 (BioGRID) [PMID 22939629, 26344197, 35271311]; RPL6 (BioGRID) [PMID 26344197]; RPL7 (BioGRID) [PMID 26344197]; RPL7A (BioGRID) [PMID 26344197, 33961781]; RPL8 (BioGRID) [PMID 33961781]; RPLP0 (BioGRID) [PMID 33961781]; RPS13 (BioGRID) [PMID 26344197]; RPS16 (BioGRID) [PMID 35271311]; RPS24 (BioGRID) [PMID 34079125]; RPS4X (BioGRID) [PMID 26344197]; RPS6 (IntAct/BioGRID) [PMID 29568061, 34079125]; RPS7 (BioGRID) [PMID 26344197]; RPS9 (BioGRID) [PMID 33961781]; RRP12 (BioGRID) [PMID 26344197]; RRP1B (IntAct) [PMID 20926688]; RRP8 (IntAct/BioGRID) [PMID 28514442, 33961781]; RRS1 (IntAct/BioGRID) [PMID 28514442, 33961781]; RSL1D1 (BioGRID) [PMID 33961781]; SART3 (IntAct/BioGRID) [PMID 28514442, 33961781]; SETDB1 (BioGRID/HPRD) [PMID 16169070]; SGTB (IntAct/BioGRID) [PMID 26496610]; SIRT6 (BioGRID) [PMID 34244565]; SIRT7 (BioGRID) [PMID 22586326].
BRIX1 interacts with SMG6 (BioGRID) [PMID 29395067]; SNAI1 (BioGRID) [PMID 29331416]; SNRNP70 (BioGRID) [PMID 29802200]; SNW1 (IntAct) [PMID 20467437]; SORT1 (IntAct/BioGRID) [PMID 26496610]; SOX15 (IntAct/BioGRID) [PMID 35140242]; SOX2 (IntAct/BioGRID) [PMID 23667531]; SRP19 (BioGRID) [PMID 35271311]; SRP68 (BioGRID) [PMID 35271311]; SRP72 (BioGRID) [PMID 35271311]; SRP9 (BioGRID) [PMID 35271311]; SRPK2 (BioGRID) [PMID 33961781]; SRPK3 (IntAct/BioGRID) [PMID 23602568, 33961781]; SRSF3 (BioGRID) [PMID 33961781]; SRSF4 (BioGRID) [PMID 33961781]; SRSF5 (BioGRID) [PMID 33961781]; SRSF6 (BioGRID) [PMID 33961781]; STAU1 (IntAct/BioGRID) [PMID 28514442, 29395067, 30948266]; STIP1 (BioGRID) [PMID 33239621]; SURF2 (BioGRID) [PMID 26186194]; TIPARP (BioGRID) [PMID 35439318]; TRIM25 (BioGRID) [PMID 29117863]; TRIM67 (BioGRID) [PMID 36215168]; UBA2 (BioGRID/HPRD) [PMID 16169070]; UBE2D1 (IntAct) [PMID 19549727].
BRIX1 interacts with UBE2D3 (IntAct) [PMID 19549727]; UFL1 (BioGRID) [PMID 32807901]; UNC119 (BioGRID/HPRD) [PMID 16169070]; UTP15 (BioGRID) [PMID 22939629]; UTP23 (BioGRID) [PMID 33961781]; VCP (BioGRID) [PMID 29540532]; WDR12 (BioGRID) [PMID 26344197]; WDR46 (BioGRID) [PMID 28514442, 33961781]; YBX1 (BioGRID) [PMID 33961781]; ZBTB2 (BioGRID) [PMID 33301849]; ZBTB47 (BioGRID) [PMID 33961781]; ZC3H10 (BioGRID) [PMID 33961781]; ZC3H18 (IntAct/BioGRID) [PMID 29298432]; ZC3H3 (IntAct/BioGRID) [PMID 26186194, 28514442, 33961781]; ZC3HAV1 (IntAct/BioGRID) [PMID 28514442, 33961781]; ZNF2 (IntAct/BioGRID) [PMID 28514442, 33961781]; ZNF346 (BioGRID) [PMID 24778252, 33961781]; ZNF48 (BioGRID) [PMID 33961781]; ZNF622 (BioGRID) [PMID 24778252]; ZRANB1 (BioGRID) [PMID 35944360].
BRIX1 is in a complex with ACTA2 (CORUM) [PMID 12777385]; ACTG2 (CORUM) [PMID 12777385]; DDX21 (CORUM) [PMID 12777385]; DHX9 (CORUM) [PMID 12777385]; EBNA1BP2 (CORUM) [PMID 12777385]; EEF1A1 (CORUM) [PMID 12777385]; EEF2 (CORUM) [PMID 12777385]; FBL (CORUM) [PMID 12777385]; GNL3 (CORUM) [PMID 12777385]; H1-10 (CORUM) [PMID 12777385]; H1-3 (CORUM) [PMID 12777385]; H2BC14 (CORUM) [PMID 12777385]; HNRNPA1 (CORUM) [PMID 12777385]; HNRNPM (CORUM) [PMID 12777385]; HNRNPU (CORUM) [PMID 12777385]; IGF2BP1 (CORUM) [PMID 12777385]; ILF2 (CORUM) [PMID 12777385]; ILF3 (CORUM) [PMID 12777385]; LUC7L2 (CORUM) [PMID 12777385]; LYAR (CORUM) [PMID 12777385]; MYBBP1A (CORUM) [PMID 12777385]; NAP1L1 (CORUM) [PMID 12777385]; NCL (CORUM) [PMID 12777385]; NOLC1 (CORUM) [PMID 12777385]; NOP56 (CORUM) [PMID 12777385].
BRIX1 is in a complex with NOP58 (CORUM) [PMID 12777385]; NPM1 (CORUM) [PMID 12777385]; PWP1 (CORUM) [PMID 12777385]; RBM28 (CORUM) [PMID 12777385]; RPL10 (CORUM) [PMID 12777385]; RPL10A (CORUM) [PMID 12777385]; RPL11 (CORUM) [PMID 12777385]; RPL12 (CORUM) [PMID 12777385]; RPL13 (CORUM) [PMID 12777385]; RPL13A (CORUM) [PMID 12777385]; RPL14 (CORUM) [PMID 12777385]; RPL15 (CORUM) [PMID 12777385]; RPL17 (CORUM) [PMID 12777385]; RPL18 (CORUM) [PMID 12777385]; RPL18A (CORUM) [PMID 12777385]; RPL19 (CORUM) [PMID 12777385]; RPL21 (CORUM) [PMID 12777385]; RPL22 (CORUM) [PMID 12777385]; RPL23 (CORUM) [PMID 12777385]; RPL23A (CORUM) [PMID 12777385]; RPL24 (CORUM) [PMID 12777385]; RPL26 (CORUM) [PMID 12777385]; RPL27 (CORUM) [PMID 12777385]; RPL27A (CORUM) [PMID 12777385]; RPL28 (CORUM) [PMID 12777385].
BRIX1 is in a complex with RPL29 (CORUM) [PMID 12777385]; RPL3 (CORUM) [PMID 12777385]; RPL30 (CORUM) [PMID 12777385]; RPL31 (CORUM) [PMID 12777385]; RPL32 (CORUM) [PMID 12777385]; RPL35 (CORUM) [PMID 12777385]; RPL35A (CORUM) [PMID 12777385]; RPL36 (CORUM) [PMID 12777385]; RPL36A (CORUM) [PMID 12777385]; RPL37A (CORUM) [PMID 12777385]; RPL39 (CORUM) [PMID 12777385]; RPL4 (CORUM) [PMID 12777385]; RPL5 (CORUM) [PMID 12777385]; RPL6 (CORUM) [PMID 12777385]; RPL7 (CORUM) [PMID 12777385]; RPL7A (CORUM) [PMID 12777385]; RPL8 (CORUM) [PMID 12777385]; RPL9 (CORUM) [PMID 12777385]; RPL9P7 (CORUM) [PMID 12777385]; RPL9P8 (CORUM) [PMID 12777385]; RPLP0 (CORUM) [PMID 12777385]; RPLP1 (CORUM) [PMID 12777385]; RPLP2 (CORUM) [PMID 12777385]; RPS11 (CORUM) [PMID 12777385]; RPS12 (CORUM) [PMID 12777385].
BRIX1 is in a complex with RPS13 (CORUM) [PMID 12777385]; RPS14 (CORUM) [PMID 12777385]; RPS15 (CORUM) [PMID 12777385]; RPS15A (CORUM) [PMID 12777385]; RPS16 (CORUM) [PMID 12777385]; RPS17 (CORUM) [PMID 12777385]; RPS18 (CORUM) [PMID 12777385]; RPS2 (CORUM) [PMID 12777385]; RPS23 (CORUM) [PMID 12777385]; RPS24 (CORUM) [PMID 12777385]; RPS29 (CORUM) [PMID 12777385]; RPS3A (CORUM) [PMID 12777385]; RPS6 (CORUM) [PMID 12777385]; RPS7 (CORUM) [PMID 12777385]; RPS8 (CORUM) [PMID 12777385]; RPS9 (CORUM) [PMID 12777385]; RSL1D1 (CORUM) [PMID 12777385]; SCYL2 (CORUM) [PMID 12777385]; SLC25A5 (CORUM) [PMID 12777385]; SNU13 (CORUM) [PMID 12777385]; SRP14 (CORUM) [PMID 12777385]; SRPK1 (CORUM) [PMID 12777385]; TCOF1 (CORUM) [PMID 12777385]; TOP1 (CORUM) [PMID 12777385]; TUBA1A (CORUM) [PMID 12777385].
BRIX1 is in a complex with TUBB1 (CORUM) [PMID 12777385]; TUFM (CORUM) [PMID 12777385]; U2AF1 (CORUM) [PMID 12777385]; U2AF2 (CORUM) [PMID 12777385]; YBX1 (CORUM) [PMID 12777385].